Gene set: posterior intestine
Species: Danio rerio
Database: FishEnrichr library Phenotype GeneRIF Predicted zscore
Set type: genes predicted for the term from their co-expression with genes already linked to it

Genes (50):
- angptl1a (angiopoietin like 1a)
- apoc1 (apolipoprotein C1)
- boc (BOC cell adhesion associated, oncogene regulated)
- cav1 (caveolin 1)
- cdh2 (cadherin 2, type 1, N-cadherin (neuronal))
- cdx1a (caudal type homeobox 1a)
- col18a1a (collagen type XVIII alpha 1 chain a)
- col1a1b (collagen, type I, alpha 1b)
- col4a5 (collagen type IV alpha 5 chain)
- col4a6 (collagen, type IV, alpha 6)
- creb3l2 (cAMP responsive element binding protein 3 like 2)
- cxcl12b (C-X-C motif chemokine ligand 12b)
- dlc (deltaC)
- dlx3b (distal-less homeobox 3b)
- dusp6 (dual specificity phosphatase 6)
- epha4a (eph receptor A4a)
- ewsr1a (EWS RNA binding protein 1a)
- f10 (coagulation factor X)
- fezf2 (FEZ family zinc finger 2)
- fgfr2 (fibroblast growth factor receptor 2)
- fn1b (fibronectin 1b)
- foxa2 (forkhead box A2)
- gamt (guanidinoacetate N-methyltransferase)
- gna12a (G protein subunit alpha 12a)
- gpx4a (glutathione peroxidase 4a)
- gsk3ba (glycogen synthase kinase 3 beta, genome duplicate a)
- ifitm1 (interferon induced transmembrane protein 1)
- itgb1a (integrin subunit beta 1a)
- jam3b (junctional adhesion molecule 3b)
- lama5 (laminin subunit alpha 5)
- lrp5 (low density lipoprotein receptor-related protein 5)
- mdka (midkine a)
- meis1b (Meis homeobox 1 b)
- msgn1 (mesogenin 1)
- myf5 (myogenic factor 5)
- myo1b (myosin IB)
- naca (nascent polypeptide associated complex subunit alpha)
- notch3 (notch receptor 3)
- rax (retina and anterior neural fold homeobox)
- rpl36 (ribosomal protein L36)
- rps19 (ribosomal protein S19)
- sdc2 (syndecan 2)
- slco1d1 (solute carrier organic anion transporter family, member 1D1)
- smad3a (SMAD family member 3a)
- smarcd3b (SWI/SNF related BAF chromatin remodeling complex subunit D3b)
- sox9a (SRY-box transcription factor 9a)
- tfap2a (transcription factor AP-2 alpha)
- wnt5b (wingless-type MMTV integration site family, member 5b)
- yap1 (Yes1 associated transcriptional regulator)
- zeb1b (zinc finger E-box binding homeobox 1b)
